# PDGFRB/Pdgfrb

Organism: Mus musculus
Source: PTMsigDB
Category: kinase substrate sites curated by PhosphoSitePlus

Substrates and sites (5):
- Pdgfrb (platelet derived growth factor receptor, beta polypeptide): Y856
- Pik3r1 (phosphoinositide-3-kinase regulatory subunit 1): Y508
- Prkaca (protein kinase, cAMP dependent, catalytic, alpha): Y331
- Prkcd (protein kinase C, delta): Y332; Y311
- Src (src proto-oncogene, non-receptor tyrosine kinase): Y138
